GO term: negative regulation of G protein-coupled receptor signaling pathway
Species: Gallus gallus
Database: Gene Ontology annotations
Description: Any process that stops, prevents, or reduces the frequency, rate or extent of G protein-coupled receptor signaling pathway.
Identifier: GO:0045744
Synonyms: down regulation of G-protein coupled receptor protein signaling pathway; down-regulation of G-protein coupled receptor protein signaling pathway; downregulation of G-protein coupled receptor protein signaling pathway; negative regulation of G protein coupled receptor protein signaling pathway; negative regulation of G protein coupled receptor protein signalling pathway; negative regulation of G-protein coupled receptor protein signaling pathway
Parent terms: is a regulation of G protein-coupled receptor signaling pathway; is a negative regulation of signal transduction
Regulates: negatively regulates G protein-coupled receptor signaling pathway
Child terms with annotated genes: desensitization of G protein-coupled receptor signaling pathway (7); negative regulation of opsin-mediated signaling pathway (2); negative regulation of dopamine receptor signaling pathway (3); negative regulation of adenosine receptor signaling pathway (1); negative regulation of chemokine-mediated signaling pathway (5); negative regulation of adenylate cyclase-activating G protein-coupled receptor signaling pathway (5)
Aspect: biological process
Evidence codes: IBA biological aspect of ancestor; IEA electronic annotation

Genes annotated directly: involved in, IEA (8):
RGS7 GRK2 YWHAB DRD3 MYO18B A0A8V0YDX3 RPGRIP1L MGRN1

Genes annotated directly: involved in, IBA (11):
A0A8V0YAN8, RGS1, RGS13, RGS16, RGS17, RGS18, RGS19, RGS20, RGS4, RGS5, RGS8

Further genes annotated to more specific terms (19):
- LOC107051449 (beta-arrestin-1)
- PRKCA (protein kinase C alpha)
- PDE4D (phosphodiesterase 4D)
- PALM (paralemmin)
- ADA (adenosine deaminase)
- SLIT2 (slit guidance ligand 2)
- ARR3 (arrestin 3)
- PRKCB (protein kinase C beta)
- GRK7 (G protein-coupled receptor kinase 7)
- A0A8V0ZHG0
- SLIT3 (slit guidance ligand 3)
- GPR182 (G protein-coupled receptor 182)
- ASIP (agouti signaling protein)
- SAG (S-antigen visual arrestin)
- GRK6 (G protein-coupled receptor kinase 6)
- ATP2B4 (ATPase plasma membrane Ca2+ transporting 4)
- SH2B3 (SH2B adaptor protein 3)
- PDE3A (phosphodiesterase 3A)
- ROBO1 (roundabout guidance receptor 1)
